GO term: single-stranded telomeric DNA binding
Species: Homo sapiens
Database: Gene Ontology annotations
Description: Binding to single-stranded telomere-associated DNA.
Identifier: GO:0043047
Synonyms: telomeric ssDNA binding
Parent terms: is a telomeric repeat DNA binding; is a sequence-specific single stranded DNA binding
Child terms with annotated genes: G-rich strand telomeric DNA binding (10)
Aspect: molecular function
Evidence codes: IBA biological aspect of ancestor; IDA direct assay; IEA electronic annotation; IMP mutant phenotype

Genes annotated directly (5):
- RAD50 (RAD50 double strand break repair protein): enables, IBA
- POT1 (protection of telomeres 1): enables, IMP PMID:12768206; IDA PMID:15632080; IDA PMID:17237767; IEA
- STN1 (STN1 subunit of CST complex): enables, IDA PMID:19648609; IEA
- HNRNPA2B1 (heterogeneous nuclear ribonucleoprotein A2/B1): enables, IDA PMID:15659580; IBA
- RPA1 (replication protein A1): enables, IBA

Further genes annotated to more specific terms (7):
CTC1, HNRNPA1, NABP2, RPA2, TERF1, TERF2, TERF2IP
